Organism: Aspergillus nidulans FGSC A4
Source: Gene Ontology annotations
Aspect: biological process
Evidence codes: IBA biological aspect of ancestor; IEA electronic annotation

Genes annotated directly (2):
- ANIA_01479: involved in, IEA
- ANIA_06303 (replication factor C subunit 1): involved in, IEA

Genes annotated directly: involved in, IBA; IEA (8):
ANIA_00126, ANIA_00604, ANIA_01564, ANIA_01708, ANIA_04365, ANIA_06316, ANIA_10621, msh3

Genes annotated directly: involved in, IBA (4):
- ANIA_03890
- ANIA_06186 (Rad4 family protein)
- ANIA_06827 (putative ssDNA binding protein Ssb3)
- ANIA_10076 (vezatin family protein)

Further genes annotated to more specific terms (1):
- ANIA_05114 (ribonuclease H2 catalytic subunit RNH201)

GO term: mismatch repair
A system for the correction of errors in which an incorrect base, which cannot form hydrogen bonds with the corresponding base in the parent strand, is incorporated into the daughter strand. The mismatch repair system promotes genomic fidelity by repairing base-base mismatches, insertion-deletion loops and heterologies generated during DNA replication and recombination.
Identifier: GO:0006298
Synonyms: MMR
Parent terms: is a DNA repair
Child terms with annotated genes: meiotic mismatch repair (2); mismatch repair involved in maintenance of fidelity involved in DNA-dependent DNA replication (1)
